Gene set: Regulation of Cell Adhesion Mediated by Integrin (GO:0033628)
Species: Homo sapiens
Database: Enrichr library GO Biological Process 2026
Set type: genes annotated to a Gene Ontology biological process
Resource: http://www.geneontology.org/

Genes (34):
ACER2, ADA, ADAM9, CCL21, CIB1, CYP1B1, DPP4, EFNA1, EPHA2, EPHA8, FERMT3, FOXC2, HRG, ITGB1BP1, JAM3, LIF, LYN, MUC1, NCKAP1L, NEXMIF, P2RY12, PDE3B, PIK3CG, PLAU, PTK2,
PTPN11, RAC3, RET, SERPINE1, SFRP2, SNAI2, SYK, TESC, TGFB2
